interleukin-1 binding
Sus scrofa, Gene Ontology annotations

Binding to interleukin-1.

Identifier: GO:0019966
Synonyms: IL-1 binding
Parent terms: is a growth factor binding; is a cytokine binding
Child terms with annotated genes: interleukin-1 receptor antagonist activity (1)
Aspect: molecular function
Evidence codes: IEA electronic annotation

Genes annotated directly: enables, IEA (4):
A2M IL1R2 HAX1 TRIM16

Further genes annotated to more specific terms (1):
- IL1RN (interleukin 1 receptor antagonist)
